GO term: coenzyme A diphosphatase activity
Species: Aspergillus nidulans FGSC A4
Database: Gene Ontology annotations
Description: Catalysis of the reaction: an acyl-coenzyme A or its derivatives + H2O = adenosine 3',5'-bisphosphate + an acyl-4'-phosphopantetheine + 2 H+. This reaction can also use coenzyme A as a substrate.
Identifier: GO:0010945
Parent terms: is a pyrophosphatase activity
Aspect: molecular function
Evidence codes: IBA biological aspect of ancestor; IEA electronic annotation

Genes annotated directly (3):
- ANIA_02938 (8-oxo-dGTP diphosphatase): enables, IBA; IEA
- ANIA_10636 (NUDIX hydrolase): enables, IEA
- SCS3: enables, IEA
